# septin complex

Organism: Xenopus tropicalis
Source: Gene Ontology annotations
Aspect: cellular component
Evidence codes: IBA biological aspect of ancestor; IEA electronic annotation

A protein complex containing septins. Typically, these complexes contain multiple septins and are oligomeric.

Genes annotated directly (1):
- septin7 (septin 7): part of, IEA; IBA

Genes annotated directly: part of, IBA (11):
septin2, septin6, septin5, septin3, septin9, septin11, septin12, septin8, septin5.2, septin10, septin4

Identifier: GO:0031105
Parent terms: is a protein-containing complex; part of cell cortex; part of septin cytoskeleton
